Set: negative regulation of adaptive immune response based on somatic recombination of immune receptors built from immunoglobulin superfamily domains
Species: Homo sapiens
Database: Harmonizome dataset GO Biological Process Annotations
Description: Any process that stops, prevents, or reduces the frequency, rate, or extent of an adaptive immune response based on somatic recombination of immune receptors built from immunoglobulin superfamily domains. An example of this process is found in the Gnathostomata. (Gene Ontology, GO_0002823)
Link: http://amigo.geneontology.org/amigo/term/GO:0002823
Set type: biological process
Association: gene-biological process associations from curated gene annotations
Measurement: association by literature curation

Genes (26):
- IL33R (interleukin 33 receptor)
- IL20RB (interleukin 20 receptor subunit beta)
- VSIR (V-set immunoregulatory receptor)
- FOXP3 (forkhead box P3)
- XCL1 (X-C motif chemokine ligand 1)
- IL4R (interleukin 4 receptor)
- PPP3CB (protein phosphatase 3 catalytic subunit beta)
- TNFSF4 (TNF superfamily member 4)
- CR1 (complement C3b/C4b receptor 1 (Knops blood group))
- C4BPA (complement component 4 binding protein alpha)
- FOXJ1 (forkhead box J1)
- NDFIP1 (Nedd4 family interacting protein 1)
- IFNA2 (interferon alpha 2)
- PTPN6 (protein tyrosine phosphatase non-receptor type 6)
- BCL6 (BCL6 transcription repressor)
- LILRB1 (leukocyte immunoglobulin like receptor B1)
- IL4 (interleukin 4)
- IL7R (interleukin 7 receptor)
- THOC1 (THO complex subunit 1)
- PTPRC (protein tyrosine phosphatase receptor type C)
- JAK3 (Janus kinase 3)
- C4BPB (complement component 4 binding protein beta)
- RC3H1 (ring finger and CCCH-type domains 1)
- IFNB1 (interferon beta 1)
- NOD2 (nucleotide binding oligomerization domain containing 2)
- IL33 (interleukin 33)
